Organism: Candida albicans SC5314
Source: Gene Ontology annotations
Aspect: molecular function
Evidence codes: IBA biological aspect of ancestor; IEA electronic annotation

Genes annotated directly (2):
- AKR1 (palmitoyltransferase): enables, IEA
- CAALFM_C103920CA (palmitoyltransferase): enables, IEA; IBA

Genes annotated directly: enables, IBA (4):
- CAALFM_CR00870CA (palmitoyltransferase)
- CAALFM_C501440CA (palmitoyltransferase)
- CAALFM_C306990WA (palmitoyltransferase)
- CAALFM_C701480WA (palmitoyltransferase)

GO term: protein-cysteine S-palmitoyltransferase activity
Catalysis of the transfer of a palmitoyl (systematic name, hexadecanoyl) group to a sulfur atom on the cysteine of a protein molecule, in the reaction hexadecanoyl-CoA + L-cysteinyl-[protein] = CoA + S-hexadecanoyl-L-cysteinyl-[protein].
Identifier: GO:0019706
Parent terms: is a palmitoyltransferase activity; is a protein-cysteine S-acyltransferase activity
